Gene list: P2UR/K-562
Species: Homo sapiens
Database: Enrichr library DepMap CRISPR GeneDependency CellLines 2023
Set type: genes whose CRISPR knockout reduces the fitness of a cancer cell line
Resource: https://depmap.org/

Genes (443):
ITPR1 TAF13 PREPL DIS3L PF4 MYB TOP3B AGAP9 PCNP DNLZ PPM1F CCT8L2 REXO2 RNASEH2C KRTCAP2 AMFR DCAF15 MTHFD1 VMA21 RPUSD3 DPH6 NDUFA8 MRPL18 HEATR6 PRORP
SCYL1 C22orf39 WFIKKN2 DERL1 ATP6V0A1 CDK10 CYC1 ZFP36L2 UAP1 H2AC7 UQCRB SDF2L1 CDS2 DNAJC19 TRAPPC2L RPRD2 STAT5B BAP1 ATP1B3 PPCS BCS1L ZNF425 NFKBIE DEF8 STARD7
GLRX5 DROSHA NONO FOXO3 PEDS1 ALDH18A1 TBC1D10C H3-4 MRPL28 SEPTIN5 PPCDC DCAF10 SH3BP5L PIGS CDCP2 RAB7A DHX30 GOLGA8M C1QBP CACYBP STK11 CEND1 DCAF12 COX6C HIGD2A
COX19 ZNF687 KRTAP4-8 ATIC MRPL24 CHKA DLST NGRN PNKP USH1G ATP6V0E1 ACHE SEPHS1 TRUB2 SLC25A19 RABL2A HBS1L KIAA1143 MRPL42 ATP5MC2 ATP5ME PIK3R4 MPV17L2 SPTSSA AARD
TAFAZZIN PIEZO1 FOXO3B SPATA2L MZT2A LIG1 GTPBP10 SLC25A24 RFK ELF2 QRFP HOXB3 COA7 RBSN MRPS28 SLC25A41 OR10C1 RTRAF ZFAND5 NDUFA13 LDB1 SLC16A1 RTTN SSBP1 NSUN4
MRPS26 PSRC1 VCPIP1 NUTM2A SFR1 IER5 KRAS CCDC116 ARMC10 H4C3 MRPL50 RSPH14 CEL KCTD5 TECR KRABD5 ABL1 MTHFD2 CMIP GPI ZMYND8 IGLL5 EPC1 HAPSTR1 TCERG1
TUBG2 EDC4 RAB11FIP4 AIFM3 MRPL23 KIF22 NDUFAF3 TUFM TRMT10C SCAF8 TRMT6 MRPL9 COX4I1 MRPL40 ZEB2 OTUD5 CCNL2 METTL17 ZFC3H1 MYG1 MCMBP PLEKHM1 BCR UBR2 MRPS6
LPCAT3 SNRPA MED24 PPP5C MRPL19 YTHDF2 MRM2 CENPP DPH2 CYP4B1 KMT2D PRAM1 IDH3A RAB35 RANBP1 NCOA4 DUSP13B UBE2V1 VPS52 PMVK PRUNE1 MBTPS2 GTPBP8 CCND3 PRDM10
SLC20A1 EIF5AL1 ANXA8L1 ARMCX6 PPP6C CATSPERG FDFT1 CEP170 LAMC3 SP1 SMS MTG1 KEAP1 LZTR1 EIF2AK3 GFM1 ZFX QRSL1 FAAP100 PITRM1 GAB2 TMEM181 POT1 PDGFRA SETDB1
ACACA FBLIM1 XRCC2 TPK1 CACNB3 SMCHD1 INPPL1 SDHB MRPS2 DICER1 HSF1 TCF25 HUS1 GOLGA8R SETD2 TEN1 ABCD4 SLC25A18 TUBB4A SELENOH PGM3 KDSR NALF1 TWNK SPAG5
INTS13 FIBCD1 FH ZNF469 ENO1 MANF SMARCA4 EFR3A OLFML3 PRPF39 NDUFS2 CCDC74A UMPS VPS54 IGLON5 FANCI GDF1 GCSH DNAJA1 SV2A SDHA SETD5 RTN4R FAM222B ARID2
IMPDH2 ISYNA1 MRPL51 FASTKD5 MICOS10 EGR2 MT2A IPPK DCPS LST1 C17orf58 GPC5 AK2 COX6B1 MYBL2 SPTLC2 RFC1 HARS2 AARS2 DHODH NODAL NAMPT MRPS25 TIAL1 SREBF1
TPM2 MRPL47 TMSB10 MRPL17 RAD54L MED15 ARL4D BBLN USP18 CEP57 MAPK1 MAST1 FAR2 VPS37C VOPP1 MRPS31 NDE1 UQCRQ POLG RPIA TFAP4 RAB6A RHBDF1 PHF12 SOCS5
SINHCAF SMARCD1 MRPL20 TYRO3 IMMT ZNF322 ITPK1 STAG2 LCN10 MRPL15 CARNS1 MAP1LC3B CIART GNAZ EARS2 COA6 CTC1 EIPR1 MTR GPAT2 DGCR2 CSPG5 COASY ANKRD49 UBE2S
CYB5B EMC4 MPPE1 ATP2B1 TAF1D TBX1 ERAL1 ARHGEF5 UBR5 SRSF9 MACIR COXFA4 MRPL2 RMI2 ANAPC13 CIT COX18 MRPL16 CDC25A UQCC2 ZNF593 E2F3 LSM12 CHTOP YME1L1
DOLK PTCD1 CRAMP1 DGCR6L CD320 FRS3 ZNF236 VPS45 KDM5B YPEL1 ZNF217 COX5B PRDX2 KCNK7 WASHC2C GART GPR37L1 SLC5A3 SCAF1 KXD1 DACT3 DNAJB12 STN1 FARS2 RPP25L
PNRC2 MRPL3 NAA35 LIPT1 ADSS2 RGP1 RALGAPA1 COX11 FPGS CAD CERS2 TRIP12 HEXIM1 PFAS PTPN1 TAF6L UQCR11 COX15 CNN2 LGALS9 RNF181 CARS2 CHCHD3 AP2B1 WDR48
C2orf68 MTERF4 PLA2G12B RPRD1B PRKRIP1 ZDHHC18 ARMC6 MRPS27 POLR2M FLVCR1 TKT KCTD10 GJA3 EGR1 HSD17B10 TRMT2A RET HSD17B12
